Compounds and their targets, Probes & Drugs
Organism: Homo sapiens
Each line gives the genes, then the name.

CACNA1G (cellular pActivity 6.42) -> KYS-05056
CACNA1G (cellular pActivity 6.46) -> KYS-05055
CACNA1G (cellular pActivity 6.68) -> KYS-05041
CACNA1G (cellular pActivity 6.83) -> KYS-05042
CACNA1G (cellular pActivity 6.89) -> KYS-05050
CACNA1H (biochemical pActivity 7.43) -> MK-8998
CACNA1H (blocker, modulator; biochemical pActivity 5.7; drug target); CACNA1I (blocker; biochemical pActivity 5.0); CACNA1G (blocker; biochemical pActivity 5.0) -> ABT-639
CACNA1H (blocker; biochemical pActivity 6.5); CACNA1I (blocker; biochemical pActivity 6.5); CACNA1G (blocker; biochemical pActivity 6.5) -> ML218
CACNA1H (cellular pActivity 5.44); CACNA1G (cellular pActivity 7.38) -> KYS-05090
CACNA1H (cellular pActivity 6.7) -> CHEMBL1210766
CACNA1H (inhibitor; biochemical pActivity 6.29) -> buxusemine L
CACNA1I (antagonist; biochemical pActivity 5.7); CACNA1H (blocker; biochemical pActivity 5.52) -> PD124775
CACNA1I (biochemical pActivity 5.75) -> TTA-A8
CACNA1I (blocker; biochemical pActivity 7.5; cellular pActivity 7.72); CACNA1G (blocker; biochemical pActivity 7.0); CACNA1H (blocker; biochemical pActivity 8.0; cellular pActivity 7.04) -> TTA-A2
CACNA1S (biochemical pActivity 7.05) -> S-9788
CACNA2D1 (biochemical pActivity 4.52) -> Phenylglycine
CACNA2D1 (biochemical pActivity 4.89) -> PD187264
CACNA2D1 (biochemical pActivity 5.22) -> PD196386
CACNA2D1 (biochemical pActivity 5.27) -> D,L-Homophenylalanine
CACNA2D1 (biochemical pActivity 5.31) -> (S)-2-amino-2-p-tolylacetic acid
CACNA2D1 (biochemical pActivity 5.46) -> PD180282
CACNA2D1 (biochemical pActivity 5.83) -> PD181638
CACNA2D1 (biochemical pActivity 5.9) -> PD181644
CACNA2D1 (biochemical pActivity 6.05) -> (S)-2-amino-2-o-tolylacetic acid
CACNA2D1 (biochemical pActivity 6.08) -> PD181695
CACNA2D1 (biochemical pActivity 6.12) -> PD181632
CACNA2D1 (biochemical pActivity 6.29) -> PD181712
CACNA2D1 (biochemical pActivity 6.35) -> PD181679
CACNA2D1 (biochemical pActivity 6.51) -> PD180285
CACNA2D1 (biochemical pActivity 6.58) -> (2-Fluorophenyl)glycine
CACNA2D1 (biochemical pActivity 6.68) -> PD180288
CACNA2D1 (biochemical pActivity 6.74); SLC1A5 (cellular pActivity 4.05) -> L-Phenylglycine
CACNA2D1 (biochemical pActivity 6.78) -> (S)-2-amino-2-phenylpropanoic acid
CACNA2D1 (biochemical pActivity 6.96) -> PD178376
CACNA2D1 (biochemical pActivity 6.99); CYP1A2 (biochemical pActivity 5.4) -> ETHIONINE
CACNA2D1 (biochemical pActivity 7.02) -> PD180281
CACNA2D1 (biochemical pActivity 7.1) -> PD181800
CACNA2D1 (biochemical pActivity 7.18) -> PD181675
CACNA2D1 (biochemical pActivity 7.22) -> CYCLOHEXYLGLYCYL 
CACNA2D1 (biochemical pActivity 7.22) -> Rac-2-amino-5-cyclohexylpentanoic acid
